Phenotype: decreased circulating phospholipid level
Species: Mus musculus
Database: Mouse Genome Informatics, Mammalian Phenotype annotations of single-gene genotypes
Description: reduced concentration in the blood of the fat derivatives in which one fatty acid has been replaced by a phosphate group
Identifier: MP:0003981
Synonyms: reduced circulating phospholipid level
Parent terms: is a abnormal circulating phospholipid level

Genes whose perturbation gives this phenotype (6):
- Apoa1 (apolipoprotein A-I): Apoa1<tm1Unc>/Apoa1<tm1Unc> PMID:9795222; Apoa1<tm1Unc>/Apoa1<tm1Unc> PMID:9743230
- Bhmt (betaine-homocysteine methyltransferase): Bhmt<tm1.2Zei>/Bhmt<tm1.2Zei> PMID:21878621
- C3ar1 (complement component 3a receptor 1): C3ar1<tm1Cge>/C3ar1<tm1Cge> PMID:23074214
- Ilrun (inflammation and lipid regulator with UBA-like and NBR1-like domains): Ilrun<tm1a(KOMP)Wtsi>/Ilrun<tm1a(KOMP)Wtsi> PMID:32912065
- Maf1 (MAF1 homolog, negative regulator of RNA polymerase III): Maf1<tm1.1Lnh>/Maf1<tm1.1Lnh> PMID:25934505
- Mpzl3 (myelin protein zero-like 3): Mpzl3<tm1Tacz>/Mpzl3<tm1Tacz> PMID:23715724
